# structural constituent of muscle

Organism: Gallus gallus
Source: Gene Ontology annotations
Aspect: molecular function
Evidence codes: IBA biological aspect of ancestor; IEA electronic annotation; IMP mutant phenotype; ISS sequence or structural similarity

The action of a molecule that contributes to the structural integrity of a muscle fiber.

Genes annotated directly (6):
- MYL9 (myosin, light chain 9, regulatory): enables, IMP PMID:9147986
- MYL6 (myosin, light chain 6, alkali, smooth muscle and non-muscle): enables, IMP PMID:9147986; ISS; IBA
- CAPN3 (calpain 3): enables, IEA; ISS
- MYH11 (myosin, heavy chain 11, smooth muscle): enables, IMP PMID:9147986; IEA; ISS
- SYNM (synemin): enables, IEA; IBA
- KRT24 (keratin 24): enables, IEA; ISS

Genes annotated directly: enables, IBA (8):
- A0A8V0YA44
- CSRP1 (cysteine and glycine rich protein 1)
- IGFN1 (immunoglobulin-like and fibronectin type III domain containing 1)
- MYBPC2 (myosin binding protein C, fast type)
- MYBPHL (myosin binding protein H like)
- MYOM1 (myomesin 1)
- MYOM2 (myomesin 2)
- MYOM3 (myomesin 3)

Genes annotated directly: enables, IEA (7):
A0A8V0ZUU8, DAG1, DMD, JPH1, KRT18, MYL2, NEXN

Genes annotated directly: enables, IBA; IEA (4):
- MYBPC3 (myosin binding protein C3)
- CSRP3 (cysteine and glycine rich protein 3)
- TCAP (titin-cap)
- MYL1 (myosin, light chain 1, alkali; skeletal, fast)

Identifier: GO:0008307
Parent terms: is a structural molecule activity
